Organism: Homo sapiens
Source: Harmonizome dataset DepMap CRISPR Gene Dependency
Set type: cell line
Association: gene-cell line associations by sensitivity of cell line to gene knockdown
Measurement: relative cell proliferation

Genes (665):
SDR16C5, RC3H2, ZNF557, BST2, IFNL2, NUB1, CFD, RHBDD2, TMEM125, PSD2, F8, CHM, NEK9, FAXDC2, IGSF9, CNPY3, LSMEM2, SUSD3, ANKRD24, SPZ1, PAX1, ABR, GCK, TP53INP2, HDAC8,
KLHDC4, GJA4, ADM, AMIGO2, TNS4, FBXW10B, CYP1A2, HSPH1, RHOBTB3, SLC5A12, TEX35, VAX2, ETV3L, B3GALT6, CLCF1, TBC1D21, WRAP73, SEMA4A, CD209, FCN3, NKX2-3, GPX5, CLMN, SLC3A1, SEMA4B,
TMEM178A, NDRG4, TMEM89, FBXL2, ZRANB1, TRPC3, C2CD3, CPE, GGT5, PAEP, KCNK4, GDI2, NUPR1, EGR4, ZNF799, PIK3IP1, SLC16A11, CAMSAP2, SLC67A1, HPCAL4, KLHL14, SP7, RIMS3, BLZF1, OTUD6A,
FAM222A, DNAJB1, SLC10A4, GPR176, MBOAT4, GRB7, FBXL12, RYR2, SLC2A4, FUT7, ACTL7A, BAALC, METTL22, ZNF691, STAT5B, UCP2, PRRT1, GPR83, PAK6, APBA3, NIPSNAP3B, EFCC1, SLC39A5, ANXA1, TIGIT,
RARA, KBTBD13, PDGFD, PGRMC2, SPTBN2, NTN4, PSORS1C2, CELF3, HEY2, ZNF362, APOB, GNLY, CD151, CLDN18, ATOH8, ZNF419, DYNC1LI2, SPATA31A3, CADPS2, MARCHF2, KIF24, SMO, KDM5A, CSN3, AMBP,
EMSY, IGFL2, SHISAL2A, ITGA1, SACK1D, SKOR1, ANKRD53, NUDT13, SLC6A4, MLH1, DMRTB1, EMB, FAIM2, GPX7, KRTDAP, EXOC3L4, DECR1, PHF21A, NKX2-2, STH, RAB11FIP4, DNAI1, LAMA1, PPP1R35, ZNF268,
TMEM200B, CDK13, NECAP1, RGS8, SLC22A12, TMPRSS11E, SSR4, FOXJ3, ADH7, CYP1B1, CDK20, HEMK1, MAPK3, SLITRK3, PCSK9, TRADD, FZD2, FAM3D, SORBS3, ITGA2B, JMJD1C, ENDOU, TP63, TGM5, UBAP2,
EPB41L4A, RHBDL3, BABAM1, METRNL, ZNF606, DAPK1, SERPINB4, COX4I2, ASPDH, GALNT14, SNAI2, LHX9, ST8SIA3, C3orf22, RAB15, FCN1, RALBP1, SLC8A2, SOWAHA, CLDN16, IFRD2, EPCAM, SLC35E1, USP16, KCNG3,
MATN3, EPHX2, PPP1R9A, HLA-E, FUT1, FASTKD2, KIAA1614, NPC2, DSCAM, CD5, USP19, PAQR7, ATOSA, TBC1D1, SLC35D1, C1QA, MIF, DNASE1L2, SIN3B, ZNF420, PAQR9, RNF220, BNC1, SDR42E1, NSUN3,
DNAJC2, GLIS1, AREG, CCDC15, PCDHA10, ABHD8, NOVA1, SMTN, GDF9, FAM20B, CALB2, ENTREP3, HYLS1, ZNF165, STIP1, PIP5K1C, GCGR, AKAP8, PRR15, PLXNA4, TSPAN7, CRABP1, MYOT, BCL11B, TMEM59,
NME4, C11orf91, GPR35, NT5E, TTYH1, PLCXD2, CLDN12, EML2, MRPL52, POMGNT2, KTN1, KBTBD12, C2CD4D, BAG6, TMPRSS6, BIN1, RHOBTB1, ANGPT1, ADAM15, CEP135, LARP7, PGLYRP3, CGRRF1, SHISA9, MAST1,
SPATC1L, CELSR3, ASCL3, GATAD1, EXT2, RFX6, TMEM63B, OR51T1, KRTCAP2, PSKH1, P2RY2, TMEM165, CBY2, DNAJA2, OR2AE1, CACNG6, MORN5, DAPL1, DACT3, TTBK1, PTGIR, CCR7, SHROOM2, ANO6, SRR,
LDLR, EPC1, PKD2, C5orf15, PLEKHG7, ZNF622, NFKBID, GABBR1, AQP3, TIFAB, SPNS1, NEUROG2, MIIP, CEP162, RIF1, TNRC6A, UBR3, PCGF2, MAF, NT5C1A, PTCRA, SLC22A16, CLDN3, SMURF2, ARL5C,
CTSW, TNNI1, CCDC33, UEVLD, SRSF4, KCND3, CCDC22, ATP6V0E1, PSTPIP1, AUTS2, KRT83, UGT2B28, ZNF211, ZFAT, REP15, CCS, C1orf122, POU5F1, COL8A2, RPL3L, ITGB1, HNRNPF, NAPEPLD, TFCP2L1, CLSTN2,
GXYLT2, LGALS14, OSBP2, NDRG1, IGFL4, IDH2, RIOX2, TTPAL, LEP, AOPEP, MEMO1, AMIGO3, TEC, FAM89A, CCDC77, SLC22A13, STOML2, RADIL, H1-6, LCN9, LHFPL2, CNGA3, DCAF8L2, SKAP1, POC1B,
ZNF513, PVR, TMEM161A, PEX11B, TRIM26, KY, ERBB3, RMND5A, STAC2, SAMD4A, ARL11, ZFP3, ITGA3, USP11, LRP3, MAGEE2, F11, SMAGP, NPC1, VPS39, CNOT7, TEKTL1, UBE2K, CRLF3, LRRN4CL,
AMACR, ANKRD18A, TPRG1, HECTD1, ZAP70, TAC4, HAPLN4, AGK, OFD1, REEP2, CD52, ARHGAP23, SETX, C5orf47, DPRX, TOM1, FFAR2, CC2D2A, AIMP1, PITX1, TUBG2, TSHZ2, PTAFR, NCOR1, XPO7,
THUMPD1, TXN2, RGR, ZNF19, CLRN2, GFM2, TMEM54, CEP95, GPAM, SAPCD1, PARM1, AK8, PCDHA1, ZFP1, MRPS18C, P2RY13, VMO1, POM121L2, TAP2, LENEP, STK11IP, SLC35B2, GOLGA5, PIF1, IL2,
CFAP221, CTNND2, OR51A2, DPP7, C3orf62, IFT57, FGD1, PSMD10, CYSLTR2, KXD1, OAZ3, GON4L, SNX14, SLC25A28, PGCKA1, FOXO3B, PXN, WASHC5, TMIGD1, EXT1, SLC10A7, H2BC1, MED23, SOS1, POC1A,
FTCD, OR5A2, LRRC37B, LRP2, PTGES2, TESMIN, APOA2, KCNA7, SYNPO2L, MTX3, LAG3, FZR1, PGAM4, RGL3, ST3GAL1, BPIFA1, SLC26A1, DNAJB6, IRGQ, RSPH4A, AIM2, C2orf78, PRKACA, KCNJ11, PARD6A,
GALR2, ZSCAN2, PPT1, AKNA, ZNF317, DCANP1, GPX8, PRDM4, KIF4B, SGPP1, YWHAG, GRB14, DKK2, TNMD, TIMM8A, STT3A, ADGRV1, TMCO6, KIF2C, TEKT4, EGFR, MRPL44, RNF215, PITRM1, ZNF48,
CEP97, ADGRE2, LAP3, ZEB1, EFNA1, ENSA, FIGLA, CXCR2, MMUT, NEUROD2, HILPDA, TENT5B, SUB1, DUS4L, GANAB, CCDC134, ABCD2, SIGLEC9, KCNMB4, RBM26, ZNF696, RSU1, SP9, ATP1B2, CHRM4,
TRIP13, IFI6, SCARF2, ALG10, GBGT1, DCBLD2, NCF1, RGS11, USP6, TTC39A, TBL2, MAST2, OR5K3, PRKRIP1, FRMPD1, DEF8, SAMD10, QSOX1, HNRNPA2B1, FAAH, C1orf74, OTUD5, VRTN, INHBC, CXXC4,
UNC80, EHD4, MAP1S, TDRD5, TEX11, OVOL1, VPS9D1, KIF22, GYPC, LYRM9, NAA60, LENG9, MZF1, ZSCAN32, SLC25A29, SRPX2, ANAPC16, MRGPRG, PYHIN1, STARD4, LARP4, TBC1D12, TEX13B, MUCL3, DNAJC5G,
RTL3, MAPT, PBXIP1, MANF, GSTT2B, PUM1, COL8A1, NLRP6, WDFY2, MYRIP, UBA6, KBTBD4, LLGL1, TAB1, DUOX2, POLE3, FAM47E, OGFR, TIAM2, NKD1, BBC3, RNF114, EXTL3, SYCE1L, TOPAZ1,
DUSP15, MDH1, LCE3A, BIRC6, NLRP12, VPS29, CHCHD7, COMMD3, HPSE2, IKBIP, CCDC90B, DRC11, TNPO1, ESYT1, KLK1, CLPB, PDZD7, SHC1, CDC50B, ARMC5, SNX8, IL17B, RNFT2, APBB1, OSCP1,
HDAC6, ABCC1, IGF1R, WDFY3, MARK1, DOLPP1, SLC61A1, CAVIN4, LIN54, CSH2, FEM1C, MOK, TNPO2, CARM1, YIPF2

Gene set: UPCISCC116
Oral Cavity Squamous Cell Carcinoma cell line (Cancer Dependency Map)
Link: https://depmap.org/portal/cell_line/ACH-001698
